Organism: Danio rerio
Source: Gene Ontology annotations
Aspect: molecular function
Evidence codes: IEA electronic annotation

Genes annotated directly (1):
- mtrf1l (mitochondrial translational release factor 1-like): enables, IEA

GO term: translation release factor activity, codon specific
A translation release factor that is specific for one or more particular termination codons; acts at the ribosomal A-site and require polypeptidyl-tRNA at the P-site.
Identifier: GO:0016149
Parent terms: is a translation release factor activity
